# agnathia-otocephaly complex

Organism: Homo sapiens
Source: Alliance of Genome Resources disease annotations
Evidence codes: IAGP association of genotype and phenotype; IEA electronic annotation

A physical disorder characterized by mandibular hypoplasia or agnathia, ventromedial auricular malposition (melotia) and/or auricular fusion (synotia), and microstomia with oroglossal hypoplasia or aglossia. Holoprosencephaly is the most commonly identified association, but skeletal, genitourinary and cardiovascular anomalies and situs inversus have been reported.

Associated genes (3):
- FOXH1 (forkhead box H1): implicated via orthology, IEA based on Foxh1 (Mmu)
- PRRX1 (paired related homeobox 1): implicated, IAGP
- TRAPPC10 (trafficking protein particle complex subunit 10): implicated via orthology, IEA based on Trappc10 (Mmu)

Identifier: DOID:0060341
Synonyms: agnathia-holoprosencephaly; agnathia-holoprosencephaly-situs inversus syndrome; AGOTC; dysgnathia complex; dysgnathia complex, agnathia-holoprosencephaly; otocephaly
Parent terms: is a physical disorder; is a holoprosencephaly; is a Jaw Abnormalities
